Organism: Homo sapiens
Source: miEAA, GO Annotations indirect mature

microRNAs (50):
hsa-miR-1273h-3p, hsa-miR-129-5p, hsa-miR-1299, hsa-miR-1304-3p, hsa-miR-3158-5p, hsa-miR-3166, hsa-miR-3187-3p, hsa-miR-335-5p, hsa-miR-3663-5p, hsa-miR-376a-3p, hsa-miR-376b-3p, hsa-miR-4418, hsa-miR-4435, hsa-miR-4438, hsa-miR-4527, hsa-miR-4667-3p, hsa-miR-4701-5p, hsa-miR-4716-5p, hsa-miR-4731-5p, hsa-miR-4732-3p, hsa-miR-4749-3p, hsa-miR-4755-3p, hsa-miR-4771, hsa-miR-4781-3p, hsa-miR-5089-5p,
hsa-miR-509-3-5p, hsa-miR-509-5p, hsa-miR-5193, hsa-miR-548s, hsa-miR-5589-5p, hsa-miR-588, hsa-miR-6078, hsa-miR-6128, hsa-miR-6131, hsa-miR-619-5p, hsa-miR-6503-5p, hsa-miR-6504-3p, hsa-miR-6506-5p, hsa-miR-6753-3p, hsa-miR-6807-5p, hsa-miR-6854-5p, hsa-miR-6881-3p, hsa-miR-6887-3p, hsa-miR-6890-3p, hsa-miR-7107-3p, hsa-miR-7151-3p, hsa-miR-7705, hsa-miR-874-5p, hsa-miR-875-3p, hsa-miR-877-3p

microRNA set: all-trans retinoic acid 3,4-desaturase activity (GO:0061898)
